# positive regulation of prostaglandin biosynthetic process

Organism: Gallus gallus
Source: Gene Ontology annotations
Aspect: biological process
Evidence codes: IEA electronic annotation

Any process that activates or increases the frequency, rate or extent of the chemical reactions and pathways resulting in the formation of prostaglandin.

Genes annotated directly (1):
- CD74 (CD74 molecule): involved in, IEA

Identifier: GO:0031394
Synonyms: positive regulation of prostaglandin anabolism; positive regulation of prostaglandin biosynthesis; positive regulation of prostaglandin formation; positive regulation of prostaglandin synthesis; up regulation of prostaglandin biosynthetic process; up-regulation of prostaglandin biosynthetic process
Parent terms: is a regulation of prostaglandin biosynthetic process; is a positive regulation of unsaturated fatty acid biosynthetic process
Regulates: positively regulates prostaglandin biosynthetic process
